Organism: Homo sapiens
Source: Enrichr library Rare Diseases GeneRIF ARCHS4 Predictions
Set type: genes associated with a disease
Resource: https://www.ncbi.nlm.nih.gov/gene/about-generif

Genes (200):
ABL1, ACIN1, ADAR, AHCY, ANAPC1, AP3D1, ARHGAP11A, ATXN2L, ATXN7L3, BAG6, BUB1B, CAD, CARM1, CBX2, CCAR2, CDC25A, CDCA5, CHD4, CHERP, CLDN6, CNOT1, CNOT3, CPSF7, CTNND1, DAG1,
DAZAP1, DCAF15, DDB1, DDX42, DHX37, DIDO1, EEF2, EIF3A, EIF3B, EIF3C, EIF4G1, EPHB4, ERF, ESPL1, ESRP1, ETF1, F11R, FBXL19, FOXM1, FUBP3, FUS, G3BP1, GANAB, GATAD2A, GCN1,
GLDC, GTF3C1, HASPIN, HCFC1, HDGF, HEATR1, HIRA, HNRNPA2B1, HNRNPA3, HNRNPAB, HNRNPF, HNRNPL, HNRNPM, HNRNPU, HNRNPUL1, HSPD1, HTT, HUWE1, HYOU1, ICMT, IGF2BP3, ILF3, INCENP, INTS1, IPO4,
IPO5, IPO7, JPT2, KDM1A, KDM3B, KDM4A, KDM5C, KHSRP, KIFC1, KPNB1, LARGE2, LARP1, LMNB1, LMNB2, LONP1, LRPPRC, LRRC59, MAML1, MCM2, MCM3, MCM4, MCM5, MDN1, MLEC, MOGS,
MTOR, MYBBP1A, MYBL2, NAA50, NACC1, NCAPD2, NCAPG2, NONO, NOP9, NSD1, NUP153, NUP205, NUP98, PABPC4, PARP1, PBX2, PDIA4, PES1, PFAS, PHC1, PHF13, PHRF1, PIP5K1A, PLCB3, PLCG1,
PODXL, POLR2A, POM121, POU5F1, PPM1G, PPRC1, PRKCSH, PRKDC, PRPF19, PRPF8, PRRC2A, PSMD3, PTBP1, RAB35, RAD23B, RAVER1, RBM12, RCC2, RFWD3, SEC61A1, SENP3, SEPHS1, SEPTIN9, SERBP1, SETD1A,
SF1, SF3B3, SFPQ, SLC16A1, SLC1A5, SLC7A1, SMARCC1, SMARCD1, SMG5, SMPD4, SNRNP200, SPAG5, SPINDOC, SRCAP, SRRT, SSRP1, STK24, STRN4, SUPT6H, SZRD1, TACC3, TAF15, TBCD, TCF20, TCF3,
TEAD2, TEAD4, TENT5B, TICRR, TKT, TPX2, TRAF7, TRIM28, TRIM71, TRIP12, TRRAP, U2AF2, UBFD1, UBTF, UPF1, USP7, VARS1, VAV2, VCP, WDR5, WWC2, XPO1, ZBTB12, ZDHHC5, ZSCAN10

Set: Embryonal carcinoma
